GO term: tetrapyrrole biosynthetic process
Species: Candida parapsilosis CDC317
Database: Gene Ontology annotations
Description: The chemical reactions and pathways leading to the formation of tetrapyrroles, natural pigments containing four pyrrole rings joined by one-carbon units linking position 2 of one pyrrole ring to position 5 of the next.
Identifier: GO:0033014
Synonyms: tetrapyrrole anabolism; tetrapyrrole biosynthesis; tetrapyrrole formation; tetrapyrrole synthesis
Parent terms: is a biosynthetic process; is a tetrapyrrole metabolic process
Child terms with annotated genes: porphyrin-containing compound biosynthetic process (5)
Aspect: biological process
Evidence codes: IEA electronic annotation

Genes annotated directly: acts upstream of or within, IEA (4):
HEM3, HEM1, HEM4, HEM2

Further genes annotated to more specific terms (4):
- CPAR2_101570 (protoheme IX farnesyltransferase)
- CPAR2_404040 (uroporphyrinogen decarboxylase)
- HEM13 (coproporphyrinogen oxidase)
- HEM14 (oxygen-dependent protoporphyrinogen oxidase)
